# Smooth Philtrum

Organism: Homo sapiens
Source: Harmonizome dataset DisGeNET Gene-Phenotype Associations
Set type: phenotype
Association: gene-phenotype associations curated from genetic association studies
Measurement: genetic association by data aggregation from genome-wide association and other genetic association studies

Flat skin surface, with no ridge formation in the central region of the upper lip between the nasal base and upper vermilion border. (Human Phenotype Ontology, HP_0000319)

Genes (105):
ACER3, ADAMTSL2, ADNP, ADSL, ALG9, ANKRD11, ANTXR2, AP3B1, AP3D1, ASXL1, ASXL3, ATP6V0A2, ATP6V1A, ATP6V1E1, BCR, CCBE1, CD96, CDC42, CERT1, CLIC2, COG1, COG7, COL3A1, CRKL, CTNNB1,
DIS3L2, DPM1, DYRK1A, EHMT1, FBN1, FLCN, FLI1, FLNA, FOXG1, GATAD2B, GNE, HNRNPU, IFIH1, IGF1R, IRX5, KCNK4, KDM5C, KIF15, MAB21L1, MAF, MAN1B1, MAPK1, MED12, MEIS2, MID1,
MMACHC, MTOR, NALCN, NOTCH3, NSUN2, NUP107, ORC4, PACS1, PAX3, PIGN, PIK3CA, PLAA, PPP2R3C, PRDX1, PTPN11, PTPRF, PUF60, PUS7, PYCR2, QRICH1, RAD21, RHOBTB2, RPL10, RTTN, SATB2,
SEC23A, SETD5, SIN3A, SLC25A24, SLC45A1, SMARCA2, SMC1A, SMC3, SMS, SON, SPECC1L, SRCAP, STAG2, STEEP1, SUMF1, SYT1, TBL1XR1, TBX1, TMEM94, TRAPPC9, TRIM8, TRPS1, TRRAP, UBE3B, UNC80,
USP9X, WDR35, ZBTB18, ZC4H2, ZNF148

Link: https://www.disgenet.org/browser/0/1/0/C1142533
